HuBMAP ASCT+B Annotations
Organism: Homo sapiens
Source: Harmonizome
Anatomical structure and cell type biomarker annotations from the HuBMAP ASCT+B tables

Brain_CT2_Splat 392: FGF10, LHX6
Brain_CT2_Splat 373: LHX2, PDGFD, SHOX2, TCF7L2
Brain_CT2_Inh L1 LAMP5 BMP2: COL5A2, FREM1
Brain_CT2_Thex 448: ETV1, NDRG1
Brain_CT2_Exc L2-3 RORB PTPN3: COL5A2, RORB
Brain_CT2_Amex 172: CRHR2
Small intestine_CT1_endothelial cell: NOVA2, SOX17
Large intestine_CT1_epithelial stem cell: CD44, LRIG1, RGMB, SMOC2, SOX9
Brain_CT2_URL 309: ABCA13
Brain_CT2_Astro 54: ETNPPL, GLI3
Small intestine_CT1_fibroblast: COL6A1, COL6A2
Peripheral nervous system_CT4_geniculate ganglion VGLUT2 neuron: SLC17A6
Brain_CT2_LLC 269: CHST9, IFI44, ISM1
Brain_CT2_Splat 358: GATA3, GRIK1, TAFA1, TFAP2B, ZFHX3
Placenta_CT1_lymphatic endothelial cell: PDPN, PECAM1
Brain_CT2_Inh L1-2 SST CLIC6: ARHGAP42, NEDD4, TAC1
Brain_CT2_Thex 372: FAM9B, PTH2R, RNF220, TCF7L2
Brain_CT2_Splat 381: EBF1, EBF2, OTP
Peripheral nervous system_CT3_myenteric ganglion nNOS neuron: NOS1
Brain_CT2_Amex 157: LAMA3, TG
Brain_CT2_Midi 437: BMPR1B, RORB
Brain_CT2_DLCT6b 103: CCN2, PLA2G4A
Brain_CT2_Splat 334: GNG8, POU4F1
Brain_CT2_Astro L1 FGFR3 SERPINI2: CFAP47, WDR49
Brain_CT2_CA13 185: NTS
Spleen_CT1_Cytotoxic Memory T Cell: CD27, CD8A, GNLY, GZMB, PRF1
Kidney_CT1_Parietal Epithelial Cell: ALDH1A2, CFH, CRB2, VCAM1, VIM
Liver_CT1_portal fibroblast: CCN2, THY1
Small intestine_CT1_enterocyte: BEST4, CA7, HES1, NEURL1
Palatine tonsil_CT1_reticular cell: KRT18, KRT19, KRT7, KRT8
